glycerolipid metabolic process
Aspergillus nidulans FGSC A4, Gene Ontology annotations

The chemical reactions and pathways involving glycerolipids, any lipid with a glycerol backbone. Diacylglycerol and phosphatidate are key lipid intermediates of glycerolipid biosynthesis.

Identifier: GO:0046486
Synonyms: glycerolipid metabolism
Parent terms: is a lipid metabolic process
Child terms with annotated genes: acylglycerol metabolic process (21); glycerophospholipid metabolic process (97); glycerolipid biosynthetic process (82); glycerolipid catabolic process (17)
Aspect: biological process
Evidence codes: IBA biological aspect of ancestor; IEA electronic annotation

Genes annotated directly (1):
- ANIA_01382 (ICE2 family protein): involved in, IBA

Genes annotated directly: involved in, IEA (5):
ANIA_03318, ANIA_05402, ANIA_09241, ANIA_10747, nte1

Further genes annotated to more specific terms (114):
AN0408, AN1769, ANIA_00049, ANIA_00137, ANIA_00156, ANIA_00315, ANIA_00367, ANIA_00392, ANIA_00636, ANIA_00716, ANIA_00802, ANIA_00871, ANIA_00906, ANIA_00910, ANIA_00913, ANIA_00925, ANIA_00929, ANIA_01263, ANIA_01357, ANIA_01675, ANIA_01713, ANIA_01796, ANIA_02008, ANIA_02096, ANIA_02261,
ANIA_02586, ANIA_02720, ANIA_02766, ANIA_02940, ANIA_03085, ANIA_03132, ANIA_03177, ANIA_03276, ANIA_03826, ANIA_03841, ANIA_03916, ANIA_04046, ANIA_04235, ANIA_04303, ANIA_04495, ANIA_04531, ANIA_04549, ANIA_04709, ANIA_04778, ANIA_04947, ANIA_04991, ANIA_04992, ANIA_05011, ANIA_05183, ANIA_05211,
ANIA_05379, ANIA_05414, ANIA_05564, ANIA_05589, ANIA_05868, ANIA_06128, ANIA_06139, ANIA_06159, ANIA_06211, ANIA_06367, ANIA_06375, ANIA_06433, ANIA_06530, ANIA_06580, ANIA_06589, ANIA_06621, ANIA_06880, ANIA_06890, ANIA_06950, ANIA_07233, ANIA_07292, ANIA_07314, ANIA_07403, ANIA_07650, ANIA_07745,
ANIA_07792, ANIA_07989, ANIA_08053, ANIA_08070, ANIA_08288, ANIA_08743, ANIA_10156, ANIA_10157, ANIA_10190, ANIA_10421, ANIA_10611, ANIA_10682, ANIA_10699, ANIA_10701, ANIA_10791, ANIA_10805, ANIA_10875, ANIA_11023, ANIA_11072, ANIA_11126, ANIA_11161, atg15, cds1, choA, choC,
gpi10, gpi14, gwt1, las21, mcd4, pbn1, phoC, PIG-S, pigc, pldA, PSD2, qutG, smp3, stt4
